# P00035 Interferon gamma signaling pathway

Organism: Rattus norvegicus
Source: miEAA, miRWalk Pathways mature

microRNAs (2):
- rno-miR-24-3p
- rno-miR-290
